cartilage development involved in endochondral bone morphogenesis
Canis lupus familiaris, Gene Ontology annotations

The process whose specific outcome is the progression of the cartilage that will provide a scaffold for mineralization of endochondral bones.

Identifier: GO:0060351
Parent terms: is a cartilage development; part of endochondral bone morphogenesis
Child terms with annotated genes: chondrocyte differentiation involved in endochondral bone morphogenesis (3); growth plate cartilage development (6)
Aspect: biological process
Evidence codes: IEA electronic annotation

Genes annotated directly (1):
- TRPV4 (transient receptor potential cation channel subfamily V member 4): involved in, IEA

Further genes annotated to more specific terms (6):
- STC1 (stanniocalcin 1)
- NPR2 (natriuretic peptide receptor 2)
- CER1 (cerberus 1, DAN family BMP antagonist)
- ATF2 (activating transcription factor 2)
- SOX9 (SRY-box transcription factor 9)
- NPPC (natriuretic peptide C)
